# PMC2639036__F1

Organism: Homo sapiens
Source: Harmonizome dataset PFOCR Pathway Figure Associations 2024
Set type: pathway
Association: protein-pathway associations extracted from figures in published literature
Measurement: association by literature curation

Single-strand break repair pathways (Pathway Figure Optical Character Recognition, )

Genes (8):
FEN1, LIG3, OGG1, PCNA, PNKP, POLB, POR, SSB

Study: PMC2639036
Link: https://pfocr.wikipathways.org/figures/PMC2639036__F1.html
